microRNA set: cobalt ion transport (GO:0006824)
Species: Homo sapiens
Database: miEAA, GO Annotations indirect mature

microRNAs (49):
hsa-miR-1281, hsa-miR-1247-3p, hsa-miR-331-3p, hsa-miR-7853-5p, hsa-miR-377-3p, hsa-miR-4772-3p, hsa-miR-4732-5p, hsa-miR-665, hsa-miR-361-5p, hsa-miR-218-5p, hsa-miR-3674, hsa-miR-4722-3p, hsa-miR-6880-5p, hsa-miR-6755-5p, hsa-miR-6778-3p, hsa-miR-4279, hsa-miR-31-3p, hsa-miR-215-5p, hsa-miR-101-3p, hsa-miR-1228-3p, hsa-miR-655-5p, hsa-miR-503-3p, hsa-miR-6747-3p, hsa-miR-3689d, hsa-miR-1976,
hsa-miR-192-5p, hsa-miR-582-5p, hsa-miR-1178-3p, hsa-miR-488-3p, hsa-miR-6851-5p, hsa-miR-3934-3p, hsa-miR-1260b, hsa-miR-6727-3p, hsa-miR-6841-5p, hsa-miR-6807-5p, hsa-miR-30c-1-3p, hsa-miR-33a-3p, hsa-miR-3907, hsa-miR-4735-3p, hsa-miR-6840-3p, hsa-miR-7158-5p, hsa-miR-6134, hsa-miR-4485-5p, hsa-miR-7847-3p, hsa-miR-105-5p, hsa-miR-135a-3p, hsa-miR-6832-5p, hsa-miR-6890-3p, hsa-miR-4781-3p
